Diastolic blood pressure
Homo sapiens, Enrichr library DisGeNET

Set type: genes associated with a disease
Resource: https://www.disgenet.org

Genes (116):
ACE, ADAMTS7, ADCY3, AGT, AKT2, ALG1L1P, ARHGAP42, ATP2B1, ATXN2, BAG6, BAZ1B, BDNF, BORCS7, BORCS7-ASMT, CABCOCO1, CACNA1D, CACNA2D2, CACNB2, CAPZA1, CASZ1, CCDC141, CDC42BPA, CDH18, CERT1, CMIP,
CNTN6, COL4A2, CPEB4, CSK, CYP27A1, DAPK1, DBH, DCBLD1, DNM3, EBF1, EHBP1L1, FADS1, FAM162A, FBXL19, FES, FRMD3, FTO, GCKR, GPATCH2, GPR20, GRB10, HECTD4, HFE, HOXA3, HSF2BP,
INSR, ITPK1, KCNMA1, LINC02398, LINGO2, LIPC, LYN, MAML3, MAP4, MAPK4, MCPH1, MECOM, MOV10, MTHFR, NGF, NOS3, NRG4, NXN, OBI1-AS1, OPA1, PAM, PAQR5, PDE10A, PDE1A, PDE5A,
PKHD1, PLCB1, PLCE1, PLCG1, PLEKHG1, POLK, PPL, PREX1, PSD4, PUF60, RAPSN, SDCCAG8, SEMA5B, SENP2, SETD7, SH2B3, SH3TC2, SIK3, SLC30A3, SLC35F1, SLC39A8, SLC8A1, SNX16, SOX6, STK3,
SUGP1, SWAP70, TAP2, TARID, TCEA2, TCF7L2, TEX41, TNXB, TOGARAM2, TRPC4, ULK4, WBP1L, ZCCHC8, ZFHX3, ZNF652, ZNF831
